# sperm flagellum

Organism: Bos taurus
Source: Gene Ontology annotations
Aspect: cellular component
Evidence codes: IBA biological aspect of ancestor; IEA electronic annotation; ISS sequence or structural similarity

A microtubule-based flagellum (or cilium) that is part of a sperm, a mature male germ cell that develops from a spermatid.

Genes annotated directly (13):
- DRC4 (dynein regulatory complex subunit 4): is active in, IBA | located in, ISS
- MNS1 (meiosis specific nuclear structural 1): is active in, ISS | located in, ISS
- DRC9 (dynein regulatory complex subunit 9): is active in, IBA | located in, IEA; ISS
- CFAP20 (cilia and flagella associated protein 20): is active in, ISS; IBA; IEA
- IRGC (immunity related GTPase cinema): located in, IEA; ISS
- TEKT5 (tektin 5): is active in, IBA; ISS | located in, IEA
- TEKT4 (tektin 4): is active in, ISS; IBA | located in, IEA
- LYZL4 (lysozyme like 4): is active in, IBA | located in, ISS
- CFAP53 (cilia and flagella associated protein 53): is active in, ISS | located in, ISS
- CFAP45 (cilia and flagella associated protein 45): is active in, ISS; IEA | located in, ISS; IEA
- CBY1 (chibby 1, beta catenin antagonist): located in, IEA; ISS
- ODF1 (outer dense fiber of sperm tails 1): is active in, IBA | located in, ISS
- TEKT3 (tektin 3): is active in, ISS; IBA; IEA | located in, ISS

Genes annotated directly: is active in, ISS; IEA (12):
CFAP141, CFAP161, CFAP95, CIMIP2A, CIMIP2C, EFHB, EFHC2, ENKUR, PIERCE1, PIERCE2, TEKT2, TEKTL1

Genes annotated directly: is active in, IEA (17):
- AKAP4 (A-kinase anchoring protein 4)
- CFAP57 (cilia and flagella associated protein 57)
- CFAP77 (cilia and flagella associated protein 77)
- CFAP90 (cilia and flagella associated protein 90)
- CLPSL2 (colipase like 2)
- EFCAB6 (EF-hand calcium binding domain 6)
- PACRG (parkin coregulated)
- PMFBP1 (polyamine modulated factor 1 binding protein 1)
- SPACA9 (sperm acrosome associated 9)
- SPMIP10 (sperm microtubule inner protein 10)
- SPMIP11 (sperm microtubule inner protein 11)
- SPMIP8 (sperm microtubule inner protein 8)
- SPMIP9 (sperm microtubule inner protein 9)
- TSSK3 (testis specific serine kinase 3)
- TSSK6 (testis specific serine kinase 6)
- TUBA1A (tubulin, alpha 1a)
- TUBB4B (tubulin beta 4B class IVb)

Genes annotated directly: is active in, IBA (7):
- ABHD2 (abhydrolase domain containing 2, acylglycerol lipase)
- LOC522334 (T-complex protein 11 X-linked protein 2)
- LYZL6 (lysozyme like 6)
- RSPH1 (radial spoke head component 1)
- SEH1L (SEH1 like nucleoporin)
- SPACA3 (sperm acrosome associated 3)
- SPACA5 (sperm acrosome associated 5)

Genes annotated directly: located in, IEA (38):
- LDHC (lactate dehydrogenase C)
- SPEF2 (sperm flagellar 2)
- WBP2NL (WBP2 N-terminal like)
- ZMYND12 (zinc finger MYND-type containing 12)
- NME8 (NME/NM23 family member 8)
- ATP1B3 (ATPase Na+/K+ transporting subunit beta 3)
- DNAH7 (dynein axonemal heavy chain 7)
- CATSPER1 (cation channel sperm associated 1)
- DNAI2 (dynein axonemal intermediate chain 2)
- DNAH9 (dynein axonemal heavy chain 9)
- LRRC23 (leucine rich repeat containing 23)
- CCDC181 (coiled-coil domain containing 181)
- HVCN1 (hydrogen voltage gated channel 1)
- TCP11 (t-complex 11)
- DNAH6 (dynein axonemal heavy chain 6)
- DYNLT4 (dynein light chain Tctex-type 4)
- RSPH6A (radial spoke head 6 homolog A)
- AKAP3 (A-kinase anchoring protein 3)
- TTC29 (tetratricopeptide repeat domain 29)
- TACR2 (tachykinin receptor 2)
- DNAH12 (dynein axonemal heavy chain 12)
- CUL3 (cullin 3)
- CFAP58 (cilia and flagella associated protein 58)
- CFAP221 (cilia and flagella associated protein 221)
- TSSK4 (testis specific serine kinase 4)
- DNAH3 (dynein axonemal heavy chain 3)
- SPAG16 (sperm associated antigen 16)
- DNAH2 (dynein axonemal heavy chain 2)
- TCTE1 (t-complex-associated-testis-expressed 1)
- RPGR (retinitis pigmentosa GTPase regulator)
- DRC3 (dynein regulatory complex subunit 3)
- ADGB (androglobin)
- DNAH14 (dynein axonemal heavy chain 14)
- LRRC46 (leucine rich repeat containing 46)
- NME5 (NME/NM23 family member 5)
- CCDC146 (coiled-coil domain containing 146)
- IQUB (IQ motif and ubiquitin domain containing)
- KIF9 (kinesin family member 9)

Genes annotated directly: is active in, IBA | located in, IEA (6):
- C15H11orf42 (chromosome 15 C11orf42 homolog)
- CFAP251 (cilia and flagella associated protein 251)
- CFAP61 (cilia and flagella associated protein 61)
- DNAH1 (dynein axonemal heavy chain 1)
- SAXO1 (stabilizer of axonemal microtubules 1)
- TTLL8 (tubulin tyrosine ligase like 8)

Genes annotated directly: is active in, IEA; ISS (5):
- CFAP210 (cilia and flagella associated protein 210)
- CFAP52 (cilia and flagella associated protein 52)
- RIBC1 (RIB43A domain with coiled-coils 1)
- RIBC2 (RIB43A domain with coiled-coils 2)
- SPAG8 (sperm associated antigen 8)

Genes annotated directly: is active in, ISS (10):
- TEKT1 (tektin 1)
- NME7 (NME/NM23 family member 7)
- CFAP107 (cilia and flagella associated protein 107)
- CFAP68 (cilia and flagella associated protein 68)
- CFAP144 (cilia and flagella associated protein 144)
- SAXO4 (stabilizer of axonemal microtubules 4)
- CFAP276 (cilia and flagella associated protein 276)
- CFAP126 (cilia and flagella associated protein 126)
- TEKTIP1 (tektin bundle interacting protein 1)
- EFHC1 (EF-hand domain containing 1)

Genes annotated directly: located in, ISS; IEA (4):
ATP2B4, CLXN, PRKACA, SPATA19

Genes annotated directly: located in, ISS (7):
ODF2, TPPP2, ASB14, MORN5, IFT27, RSPH9, RSPH10B

Further genes annotated to more specific terms (62):
- DEFB1 (beta-defensin 1)
- SLC26A3 (solute carrier family 26 member 3)
- FSIP2 (fibrous sheath interacting protein 2)
- AK7 (adenylate kinase 7)
- RAP1A (RAP1A, member of RAS oncogene family)
- SPATA7 (spermatogenesis associated 7)
- CATSPER2 (cation channel sperm associated 2)
- CALM2 (calmodulin 2)
- TUBB4A (tubulin beta 4A class IVa)
- CATSPERH (catsper channel auxiliary subunit eta)
- LOC516442 (patched domain-containing protein 3)
- CCDC42 (coiled-coil domain containing 42)
- HYAL3 (hyaluronidase 3)
- CATSPER4 (cation channel sperm associated 4)
- GABARAP (GABA type A receptor-associated protein)
- SPA17 (sperm autoantigenic protein 17)
- TUBB (tubulin beta class I)
- CETN2 (centrin 2)
- DRC8 (dynein regulatory complex subunit 8)
- SLC26A8 (solute carrier family 26 member 8)
- CABYR (calcium binding tyrosine phosphorylation regulated)
- GK2 (glycerol kinase 2)
- CABS1 (calcium binding protein, spermatid associated 1)
- NHERF1 (NHERF family PDZ scaffold protein 1)
- SLC9B2 (solute carrier family 9 member B2)
- CIBAR1 (CBY1 interacting BAR domain containing 1)
- TACR3 (tachykinin receptor 3)
- CCDC34 (coiled-coil domain containing 34)
- CATSPER3 (cation channel sperm associated 3)
- CFAP69 (cilia and flagella associated protein 69)
- EFCAB9 (EF-hand calcium binding domain 9)
- KIF2A (kinesin family member 2A)
- CATSPERE (catsper channel auxiliary subunit epsilon)
- PSMA6 (proteasome 20S subunit alpha 6)
- CETN1 (centrin 1)
- GARIN2 (golgi associated RAB2 interactor family member 2)
- CATSPERD (cation channel sperm associated auxiliary subunit delta)
- DNAH8 (dynein axonemal heavy chain 8)
- CATSPERT (catsper channel auxiliary subunit tau)
- CCDC172 (coiled-coil domain containing 172)
- ADAM32 (ADAM metallopeptidase domain 32)
- IFT172 (intraflagellar transport 172)
- IL4I1 (interleukin 4 induced 1)
- VDAC2 (voltage dependent anion channel 2)
- RHO (rhodopsin)
- TUBB3 (tubulin beta 3 class III)
- TACR1 (tachykinin receptor 1)
- ATP1A4 (ATPase Na+/K+ transporting subunit alpha 4)
- IFT81 (intraflagellar transport 81)
- SCNN1A (sodium channel epithelial 1 subunit alpha)
- TUBB1 (tubulin beta 1 class VI)
- SEPTIN4 (septin 4)
- FSCB (fibrous sheath CABYR binding protein)
- TOMM20 (translocase of outer mitochondrial membrane 20)
- SPAG6 (sperm associated antigen 6)
- SEPTIN7 (septin 7)
- ROPN1 (rhophilin associated tail protein 1)
- VPS13A (vacuolar protein sorting 13 homolog A)
- SPMIP6 (sperm microtubule inner protein 6)
- SEPTIN12 (septin 12)
- CATSPERG (cation channel sperm associated auxiliary subunit gamma)
- CIMAP1A (ciliary microtubule associated protein 1A)

Identifier: GO:0036126
Synonyms: sperm cilium; sperm tail
Parent terms: is a 9+2 motile cilium
Child terms with annotated genes: outer dense fiber (2); sperm fibrous sheath (5); sperm midpiece (53); sperm annulus (7); sperm principal piece (46); sperm end piece (18)
